KAT7 (lysine acetyltransferase 7)
Homo sapiens, ChEA3, GTEx co-expression library

Content: the 300 genes whose expression follows the factor's most closely across GTEx samples

Co-expressed genes (300):
EIF4ENIF1, IK, TLK2, SAP130, BRAP, ATRIP, ZNF574, RNF38, USP42, GID4, SENP1, RAE1, SFMBT1, SBNO1, CUL1, HIRIP3, LSM14B, CUL3, MROH8, LINC02175, DHX30, FAM220A, NAA11, KIAA0586, CEP63,
PCM1, CABLES2, FAF1, DRG1, ZFP91, KATNA1, AK9, CCSER2, BOLL, INCA1, MED26, ZNF213, BAG6, YPEL1, PIAS2, GIGYF2, ARIH1, TDRD6, ZFAND4, MEIOC, SPDYA, GKAP1, WDR53, DCAF1, PKDREJ,
NKAPL, ATP8B5P, NDUFV2-AS1, CEP76, KDM5B, MKRN2, SYCE2, ATG9A, PPM1J, WDR62, HORMAD1, RNF17, ZNF628, CCDC171, STAG3, NUP98, COIL, CNOT10, TLE4, DDX4, DHX57, RAD9B, STK31, NBR1, MLLT10,
KASH5, SLC25A31, SYCP3, MYO9A, C2orf42, DMRTB1, KRABD1, KDM4D, FKBP6, GMPS, TRAPPC8, DCAF4L1, KDM1A, TKTL2, AURKC, EID3, PIWIL2, TFDP2, PDRG1, SPATA22, CCDC158, DCAF4L2, GRK4, SYNGR4, C5orf47,
ZPBP2, HSF5, TERB1, SF3A1, LINC01206, NUP210L, RBMXL2, ALMS1, TEX14, RBM46, IHO1, DAZL, ASZ1, HEATR4, DMRTC2, TSPYL6, TRAPPC12, DNAJC5G, DRC5, REXO5, ST7L, RNF126P1, GLE1, TTBK2, MAEL,
ZCWPW1, WDR87, PPM1G, LINC00837, PLAAT1, MOV10L1, TRIP12, UBBP4, SLC6A16, SHCBP1L, CEP350, ATP1A4, ZNF541, IQUB, AGBL5, ADAM2, PAFAH1B1, DCAF5, POM121L2, NUP155, PIWIL1, AARSD1, OSER1, LCA5L, RPL39L,
STK11, TCAM1P, CATSPERG, CCDC172, MRGBP, KLHL11, MORC2-AS1, SMC1B, C1orf56, CCT6B, GPR135, TSPYL5, RBM44, PSMA8, TUBA3C, CCDC87, HDGFL1, DDX20, XRRA1, ADNP-AS1, TERB2, PABPC3, TBP, CDKL3, TMEM225B,
ZPBP, C16orf86, MTNAP1, MORC1, C5orf58, DNAAF8, ZNF473, TTLL5, HORMAD2, ABCA17P, C19orf44, CCDC136, KIF24, PHF7, DNAH8, CCDC42, LDHC, CATSPERE, SLC9B1, SLC25A3P1, SYCP1, XRCC6, TDRD1, FBRS, USP32,
EFCAB5, SPINK2, MEIOB, LINC00879, MAJIN, KIF4B, MCMDC2, LRWD1, EXD1, COX8C, ZNF646, TESMIN, NUP188, MYADML, PRPS1L1, TDRKH, TMPRSS12, TUBA3D, CCDC62, ZNF821, PRRC2A, SCAND3, LDHAL6B, UBE2L5, SMG7,
NUP214, C22orf23, MARCHF11, ARID2, DBIL5P, FBXW5, C1orf94, ACRBP, HSF2BP, GTSF1, MFF, ZNF829, REC114, PPP3R2, DPEP3, BRDT, PKD2L2, FAM186B, TUBG1, LEF1-AS1, YBX2, DSCR8, ZBTB20, TDRD5, ANKMY1,
PSMF1, SAYSD1, RSPH6A, RNF19B, C16orf95, LINC02901, ADAM30, SLCO6A1, LINC00905, KRT18P55, PFN4, KCTD19, LINC01838, VCF1, YBX1, LINC02318, SPESP1, AKR1E2, SPATA24, FAM222B, BRD8, PIH1D2, ADAM18, PHF13, RPL10L,
SPATA8, TOPAZ1, KIF9, CFAP53, ESCO1, DDX43, DRC10, RUVBL2, RNF113B, ROPN1, TSSK4, USP29, WDTC1, RAB11FIP5, IFT122, MROH2B, GSTM3, NAA80, CATSPERT, AKAP1, SEPTIN12, CCDC7, LIAT1, TPD52L3, DNM1P46
